Disease: neuronal ceroid lipofuscinosis 8
Species: Homo sapiens
Database: GenCC gene-disease validity submissions
Identifier: MONDO:0010830

Genes (1):
- CLN8 (CLN8 transmembrane ER and ERGIC protein): definitive (autosomal recessive, Ambry Genetics); strong (autosomal recessive, Genomics England PanelApp); strong (autosomal recessive, Labcorp Genetics (formerly Invitae)) PMID:15024724 PMID:36011304; definitive (autosomal recessive, Myriad Women's Health); 2 more
